microRNA set: GO0043568 positive regulation of insulin like growth factor receptor signaling pathway
Species: Mus musculus
Database: miEAA, miRWalk GO mature

microRNAs (12):
mmu-let-7b-5p mmu-miR-136-5p mmu-miR-149-5p mmu-miR-15a-5p mmu-miR-19b-3p mmu-miR-1a-3p mmu-miR-24-3p mmu-miR-340-5p mmu-miR-34b-5p mmu-miR-362-5p mmu-miR-503-5p mmu-miR-541-5p
